Giant Cell Carcinoma Of Lung
Homo sapiens, Harmonizome dataset DisGeNET Gene-Disease Associations

Link: https://www.disgenet.org/browser/0/1/0/C0345960
Set type: disease
Association: gene-disease associations curated from genetic association studies
Measurement: genetic association by data aggregation from genome-wide association and other genetic association studies

Genes (14):
CD274 MYC KRAS EGFR NKX2-1 DNMT1 MAP2K7 PLAU CXCL8 CDK4 HRAS TTF1 IL6 TP53
